alpha2-adrenergic receptor activity
Bos taurus, Gene Ontology annotations

Combining with epinephrine or norepinephrine to initiate a change in cell activity via activation of a G protein, with pharmacological characteristics of alpha2-adrenergic receptors; the activity involves transmitting the signal to the Gi alpha subunit of a heterotrimeric G protein.

Identifier: GO:0004938
Synonyms: alpha2 adrenoceptor
Parent terms: is a alpha-adrenergic receptor activity
Aspect: molecular function
Evidence codes: IBA biological aspect of ancestor; IEA electronic annotation; ISS sequence or structural similarity

Genes annotated directly (3):
- ADRA2B (adrenoceptor alpha 2B): enables, IEA; IBA
- ADRA2A (adrenoceptor alpha 2A): enables, IEA; ISS; IBA
- ADRA2C (adrenoceptor alpha 2C): enables, IEA; IBA
